positive regulation of neural precursor cell proliferation (GO:2000179)
Mus musculus, miEAA, GO Annotations indirect mature

microRNAs (57):
mmu-miR-200c-3p mmu-miR-181b-5p mmu-miR-27a-3p mmu-miR-181d-5p mmu-miR-329-3p mmu-miR-10a-5p mmu-let-7b-5p mmu-miR-434-3p mmu-miR-10b-5p mmu-miR-124-3p mmu-miR-706 mmu-miR-292a-5p mmu-miR-466d-5p mmu-miR-5098 mmu-miR-3102-5p mmu-miR-16-5p mmu-miR-362-5p mmu-miR-15a-5p mmu-miR-290a-5p mmu-miR-374c-5p mmu-miR-680 mmu-miR-466h-5p mmu-miR-425-5p mmu-miR-339-5p mmu-miR-185-5p
mmu-miR-1968-5p mmu-miR-665-3p mmu-miR-375-3p mmu-miR-466n-5p mmu-miR-429-3p mmu-miR-34b-5p mmu-miR-5108 mmu-miR-340-5p mmu-miR-466k mmu-miR-30e-5p mmu-miR-466i-5p mmu-miR-181c-5p mmu-miR-324-3p mmu-miR-326-3p mmu-miR-9-5p mmu-miR-200a-3p mmu-miR-125b-5p mmu-miR-466m-5p mmu-miR-200b-3p mmu-miR-362-3p mmu-miR-2861 mmu-miR-466j mmu-miR-690 mmu-miR-7b-5p mmu-miR-181a-5p
mmu-miR-669m-5p mmu-miR-203-5p mmu-miR-24-3p mmu-miR-324-5p mmu-miR-541-5p mmu-miR-17-5p mmu-miR-466l-5p
